# regulation of B cell receptor signaling pathway

Organism: Macaca mulatta
Source: Gene Ontology annotations
Aspect: biological process
Evidence codes: IBA biological aspect of ancestor; IEA electronic annotation

Any process that modulates the frequency, rate or extent of signaling pathways initiated by the cross-linking of an antigen receptor on a B cell.

Genes annotated directly (4):
- LYN (LYN proto-oncogene, Src family tyrosine kinase): involved in, IBA
- GCSAM (germinal center associated signaling and motility): involved in, IBA; IEA
- GCSAML (germinal center associated signaling and motility like): involved in, IEA
- CD19 (CD19 molecule): involved in, IEA

Further genes annotated to more specific terms (12):
- CD22 (CD22 molecule)
- CD300A (CD300a molecule)
- CD72 (CD72 molecule)
- CD81 (CD81 molecule)
- FCRL3 (Fc receptor like 3)
- FOXP1 (forkhead box P1)
- GPS2 (G protein pathway suppressor 2)
- LPXN (leupaxin)
- NFAM1 (NFAT activating protein with ITAM motif 1)
- PRKCH (protein kinase C eta)
- PTPN6 (protein tyrosine phosphatase non-receptor type 6)
- STAP1 (signal transducing adaptor family member 1)

Identifier: GO:0050855
Synonyms: regulation of B cell receptor signalling pathway; regulation of B lymphocyte receptor signaling pathway; regulation of B lymphocyte receptor signalling pathway; regulation of B-cell receptor signaling pathway; regulation of B-cell receptor signalling pathway; regulation of B-lymphocyte receptor signaling pathway
Parent terms: is a regulation of antigen receptor-mediated signaling pathway
Regulates: regulates B cell receptor signaling pathway
Child terms with annotated genes: negative regulation of B cell receptor signaling pathway (8); positive regulation of B cell receptor signaling pathway (5)
